# Horseshoe kidney

Organism: Homo sapiens
Source: Enrichr library Rare Diseases GeneRIF ARCHS4 Predictions
Set type: genes associated with a disease
Resource: https://www.ncbi.nlm.nih.gov/gene/about-generif

Genes (200):
ACIN1, AGPAT3, AKT1, AKT1S1, ANAPC2, ANKRD52, ANXA11, AP3D1, AP5B1, APH1A, APLP2, ARAP1, ARF3, ARHGAP35, ARHGEF11, ARHGEF18, ATXN7L3, BAG6, BCL9L, BLTP2, CAMTA2, CANT1, CAPN1, CAPNS1, CARM1,
CCAR2, CDC42BPB, CENPB, CEP170B, CERS2, CHMP4B, CHST15, CIC, CLCN7, CLPTM1, CLUH, CNOT12, CNOT3, CORO1B, CSNK1G2, CTDSP1, CUEDC1, DCAF15, DGCR2, DHX34, DNAJC5, DNM2, DVL3, EFHD2, EHBP1L1,
EIF4G1, ERF, ERGIC1, ESRRA, FAM120A, FBRS, FBXL19, FLII, FURIN, GAA, GAK, GANAB, GATAD2A, GBF1, GNAI2, GNB2, GPR107, GRINA, GRN, GTF3C1, HDLBP, HNRNPUL1, IGF2R, IL13RA1, INF2,
INPPL1, INTS1, ISY1-RAB43, ITPK1, KDM2A, KDM5C, KHNYN, KLF16, LAMP1, LASP1, LRP10, MAPKAPK2, MARK2, MED25, MGAT1, MGAT4B, MGRN1, MINK1, MOGS, MYH9, MYO9B, NACC1, NADK, NBEAL2, NCOR2,
NDST1, NEURL4, NFE2L1, NOP9, NUCB1, NUMA1, OGFR, P4HB, PACSIN2, PBX2, PCNX3, PHC2, PHRF1, PLEKHG3, PLEKHM2, PLXNB2, PNPLA6, POR, PPARD, PPP1R12C, PPP1R9B, PPP6R1, PRKACA, PRKCD, PRR12,
PRRC2A, PTPA, PTPN23, PXN, RAB1B, RAB35, RAB5B, RAB5C, RARA, REXO1, RPS6KA4, RRBP1, RXRA, SBF1, SBNO2, SCAF1, SCRIB, SDF4, SEC16A, SEC61A1, SEPTIN9, SH3BP5L, SIN3B, SIRPA, SKI,
SLC38A10, SLC39A7, SLC4A2, SLC9A1, SMG5, SRCAP, SRRM2, STAT6, STK40, STRN4, SUPT6H, SYMPK, TAOK2, TBC1D9B, TECPR2, TFE3, TGOLN2, TLN1, TMBIM1, TMEM127, TMEM184B, TMEM259, TMEM63B, TNFRSF1A, TNRC18,
TPCN1, TPD52L2, TRAPPC10, TRAPPC14, TRIM25, U2AF2, ULK1, UPF1, USF2, USP19, VASP, VAV2, VPS37C, WDR1, WDR81, WDTC1, XAB2, ZC3H7B, ZDHHC5, ZDHHC7, ZNF592, ZNF710, ZNF865, ZSWIM8, ZYX
